secondary palate development
Bos taurus, Gene Ontology annotations

The biological process whose specific outcome is the progression of the secondary palate from an initial condition to its mature state. This process begins with the formation of the structure and ends with the mature structure. The secondary palate is the part of the palate formed from the fusion of the two palatine shelves, extensions of the maxillary prominences.

Identifier: GO:0062009
Parent terms: is a roof of mouth development
Child terms with annotated genes: hard palate development (1); soft palate development (1)
Aspect: biological process
Evidence codes: IEA electronic annotation; ISS sequence or structural similarity

Genes annotated directly (1):
- WNT5A (Wnt family member 5A): involved in, ISS; IEA

Genes annotated directly: involved in, IEA (4):
- CHD7 (chromodomain helicase DNA binding protein 7)
- LRRC32 (leucine rich repeat containing 32)
- SMAD2 (SMAD family member 2)
- WNT8A (Wnt family member 8A)

Further genes annotated to more specific terms (1):
FOXE1
